Organism: Homo sapiens
Source: GeneSigDB
Tissue: Stem Cell
Study organism: Human
Platform: Affymetrix human genome U133 (HG-U133A and HG-133B)
Source paper: PMID 16100004, Table31

Genes (67):
ACTA2, ACTC1, AMIGO2, AMOTL2, ANXA1, ANXA3, CALD1, CAMK2D, CAV1, CCN1, CCN2, CD44, CDH11, CDK6, CEMIP, COL12A1, COL15A1, COL2A1, COL5A2, COL8A1, CTHRC1, CYBRD1, DDR2, DUSP6, EOMES,
FBN2, FLNC, FLRT3, FST, GREM1, IER3, IGFBP3, IGFBP7, IL6ST, JAK1, LOX, LUM, MAFF, MYLK, NEK7, NNMT, NQO1, NRIP1, PAPPA, PDGFC, POSTN, PRNP, PTX3, RASGRF2, RBM24,
S100A10, SIPA1L2, SLC40A1, SLC7A5, SPP1, SULF1, TAGLN, TAGLN2, TFPI2, TGFBI, THBS1, TNC, TNFAIP6, VEGFC, VGLL3, WNT5A, ZMAT3

Signature: StemCell_Skottman06_82genes
Table 3. Genes expressed in HS237 hESCs cultured in either medium but upregulated more than twofold in hESCs cultured in serum medium compared with hESCs cultured in SR medium a Abbreviations: FC  fold change; hESC  human embryonic stem cell; SR  serum replacement.
